cortical actin cytoskeleton organization
Homo sapiens, miEAA, miRPathDB GO Biological process mature

microRNAs (6):
- hsa-miR-223-3p
- hsa-miR-203a-3p
- hsa-miR-7157-5p
- hsa-miR-135a-5p
- hsa-miR-144-5p
- hsa-miR-4310
